microRNA set: MAPK cascade
Species: Mus musculus
Database: miEAA, miRPathDB GO Biological process mature

microRNAs (7):
mmu-miR-135a-5p, mmu-miR-135b-5p, mmu-miR-466b-5p, mmu-miR-466c-5p, mmu-miR-466n-3p, mmu-miR-466o-5p, mmu-miR-669m-3p
